Organism: Gallus gallus
Source: Gene Ontology annotations
Aspect: molecular function
Evidence codes: IBA biological aspect of ancestor; IEA electronic annotation

Genes annotated directly (3):
- MCCC1: contributes to, IBA; IEA | enables, IEA
- MCCC2: contributes to, IBA; IEA | enables, IEA
- MCCC2L: contributes to, IBA | enables, IEA

GO term: methylcrotonoyl-CoA carboxylase activity
Catalysis of the reaction: 3-methylbut-2-enoyl-CoA + ATP + bicarbonate = trans-3-methylglutaconyl-CoA + ADP + 2 H+ + phosphate.
Identifier: GO:0004485
Synonyms: MCCC activity
Parent terms: is a CoA carboxylase activity
